Organism: Xenopus tropicalis
Source: Gene Ontology annotations
Aspect: molecular function
Evidence codes: IBA biological aspect of ancestor

Genes annotated directly (2):
- sidt1: enables, IBA
- sidt2: enables, IBA

GO term: RNA transmembrane transporter activity
Enables the transfer of RNA, ribonucleic acid, from one side of a membrane to the other.
Identifier: GO:0051033
Parent terms: is a nucleic acid transmembrane transporter activity
